Organism: Homo sapiens
Source: Harmonizome dataset GO Biological Process Annotations 2015
Set type: biological process

Genes (8):
SLC6A12, RCSD1, EPO, XRCC5, XRCC6, AQP1, ARHGEF2, YBX3

Gene list: cellular hyperosmotic response
Any process that results in a change in state or activity of a cell (in terms of movement, secretion, enzyme production, gene expression, etc.) as a result of detection of, or exposure to, a hyperosmotic environment, i.e. an environment with a higher concentration of solutes than the organism or cell. (Gene Ontology, GO_0071474)
Link: http://amigo.geneontology.org/amigo/term/GO:0071474
